Gene list: LINC02221
Species: Homo sapiens
Database: Enrichr library lncHUB lncRNA Co-Expression
Set type: genes whose expression correlates most with the named gene across public RNA-seq samples
Resource: https://amp.pharm.mssm.edu/lnchub/

Genes (100):
- ACE2 (angiotensin converting enzyme 2)
- HOXA4 (homeobox A4)
- OR8D2 (olfactory receptor family 8 subfamily D member 2)
- NF2 (NF2, moesin-ezrin-radixin like (MERLIN) tumor suppressor)
- SLC17A1 (solute carrier family 17 member 1)
- HNF1B (HNF1 homeobox B)
- ADGRB1 (adhesion G protein-coupled receptor B1)
- HOGA1 (4-hydroxy-2-oxoglutarate aldolase 1)
- EZHIP (EZH inhibitory protein)
- SLC35F6 (solute carrier family 35 member F6)
- OR4X2 (olfactory receptor family 4 subfamily X member 2)
- HS3ST2 (heparan sulfate-glucosamine 3-sulfotransferase 2)
- OR4A47 (olfactory receptor family 4 subfamily A member 47)
- NAT8 (N-acetyltransferase 8 (putative))
- HABP2 (hyaluronan binding protein 2)
- UGT3A1 (UDP glycosyltransferase family 3 member A1)
- PERM1 (PPARGC1 and ESRR induced regulator, muscle 1)
- RRAGD (Ras related GTP binding D)
- EMX2 (empty spiracles homeobox 2)
- ZNF74 (zinc finger protein 74)
- OR4S1 (olfactory receptor family 4 subfamily S member 1)
- CPXM2 (carboxypeptidase X, M14 family member 2)
- MSC (musculin)
- RENBP (renin binding protein)
- CTSA (cathepsin A)
- HRK (harakiri, BCL2 interacting protein)
- OR4X1 (olfactory receptor family 4 subfamily X member 1)
- OGDHL (oxoglutarate dehydrogenase L)
- CLTRN (collectrin, amino acid transport regulator)
- SV2B (synaptic vesicle glycoprotein 2B)
- KCP (kielin cysteine rich BMP regulator)
- MS4A13 (membrane spanning 4-domains A13)
- OR5AN1 (olfactory receptor family 5 subfamily AN member 1)
- SPATA20 (spermatogenesis associated 20)
- ASAH1 (N-acylsphingosine amidohydrolase 1)
- SCRT1 (scratch family transcriptional repressor 1)
- GPNMB (glycoprotein nmb)
- FNIP2 (folliculin interacting protein 2)
- SEPHS2 (selenophosphate synthetase 2)
- FSHR (follicle stimulating hormone receptor)
- GULP1 (GULP PTB domain containing engulfment adaptor 1)
- SLC46A3 (solute carrier family 46 member 3)
- IRX6 (iroquois homeobox 6)
- MAFA (MAF bZIP transcription factor A)
- ACSM2A (acyl-CoA synthetase medium chain family member 2A)
- NMRK2 (nicotinamide riboside kinase 2)
- AFF2 (ALF transcription elongation factor 2)
- GPR143 (G protein-coupled receptor 143)
- TAS2R39 (taste 2 receptor member 39)
- GJA9 (gap junction protein alpha 9)
- SHISAL2A (shisa like 2A)
- ABCB5 (ATP binding cassette subfamily B member 5)
- DNAH14 (dynein axonemal heavy chain 14)
- OR4D9 (olfactory receptor family 4 subfamily D member 9)
- TNIP3 (TNFAIP3 interacting protein 3)
- DEXI (Dexi homolog)
- ULK4 (unc-51 like kinase 4)
- CATSPERG (catsper channel auxiliary subunit gamma)
- ACSM2B (acyl-CoA synthetase medium chain family member 2B)
- KLK4 (kallikrein related peptidase 4)
- GAGE12D (G antigen 12D)
- ADAM20 (ADAM metallopeptidase domain 20)
- CEMP1 (cementum protein 1)
- GAGE12H (G antigen 12H)
- UTP4 (UTP4 small subunit processome component)
- BICDL1 (BICD family like cargo adaptor 1)
- PLXNB2 (plexin B2)
- GDA (guanine deaminase)
- TNFRSF14 (TNF receptor superfamily member 14)
- SLC22A24 (solute carrier family 22 member 24)
- TAS2R1 (taste 2 receptor member 1)
- CNTN6 (contactin 6)
- EVC (EvC ciliary complex subunit 1)
- KCNAB2 (potassium voltage-gated channel subfamily A regulatory beta subunit 2)
- OR10D3 (olfactory receptor family 10 subfamily D member 3)
- EPB41L4A (erythrocyte membrane protein band 4.1 like 4A)
- UROS (uroporphyrinogen III synthase)
- COG8 (component of oligomeric golgi complex 8)
- VEGFB (vascular endothelial growth factor B)
- AMDHD2 (amidohydrolase domain containing 2)
- GAGE12J (G antigen 12J)
- HSD17B14 (hydroxysteroid 17-beta dehydrogenase 14)
- GAGE12C (G antigen 12C)
- OR4C3 (olfactory receptor family 4 subfamily C member 3)
- INSYN2B (inhibitory synaptic factor family member 2B)
- ESYT1 (extended synaptotagmin 1)
- GLB1L (galactosidase beta 1 like)
- SLC10A2 (solute carrier family 10 member 2)
- ACP5 (acid phosphatase 5, tartrate resistant)
- PRKN (parkin RBR E3 ubiquitin protein ligase)
- GARIN3 (golgi associated RAB2 interactor family member 3)
- KRTAP23-1 (keratin associated protein 23-1)
- FCAMR (Fc alpha and mu receptor)
- ARSL (arylsulfatase L)
- GLIS1 (GLIS family zinc finger 1)
- NAGLU (N-acetyl-alpha-glucosaminidase)
- TXNDC8 (thioredoxin domain containing 8)
- CAPN3 (calpain 3)
- GAGE12E (G antigen 12E)
- ADM2 (adrenomedullin 2)
